GO term: H4 histone acetyltransferase complex
Species: Arabidopsis thaliana
Database: Gene Ontology annotations
Description: A protein complex which is capable of H4 histone acetyltransferase activity.
Identifier: GO:1902562
Parent terms: is a histone acetyltransferase complex
Child terms with annotated genes: H4/H2A histone acetyltransferase complex (20); NSL complex (6)
Aspect: cellular component
Evidence codes: IEA electronic annotation

Genes annotated directly (1):
- AT4G37280 (MRG family protein): part of, IEA

Further genes annotated to more specific terms (25):
- ARP4 (actin-related protein 4)
- AT1G02740 (MRG family protein)
- AT1G16690 (Enhancer of polycomb-like transcription factor protein)
- AT1G26470 (chromatin modification-like protein)
- AT1G60700 (SMAD/FHA domain-containing protein)
- AT1G75530 (Forkhead-associated (FHA) domain-containing protein)
- AT1G79020 (Enhancer of polycomb-like transcription factor protein)
- AT2G17930 (Phosphatidylinositol 3- and 4-kinase family protein with FAT domain-containing protein)
- AT2G44430 (DNA-binding bromodomain-containing protein)
- AT2G47210 (myb-like transcription factor family protein)
- AT3G24870 (Helicase/SANT-associated, DNA binding protein)
- AT3G24880 (Helicase/SANT-associated, DNA binding protein)
- AT3G53860 (INO80 complex subunit D-like protein)
- AT4G14385 (histone acetyltransferase subunit NuA4-domain protein)
- AT4G32620 (Enhancer of polycomb-like transcription factor protein)
- AT4G36080 (phosphotransferases/inositol or phosphatidylinositol kinase)
- AT5G04670 (Enhancer of polycomb-like transcription factor protein)
- emb1967 (Forkhead-associated (FHA) domain-containing protein)
- GAS41 (YEATS family protein)
- HAM1
- HAM2
- ING2 (PHD finger protein-like protein)
- TAF14 (TBP-associated factor 14)
- WDR5a (Transducin/WD40 repeat-like superfamily protein)
- WDR5b (Transducin/WD40 repeat-like superfamily protein)
